TCTN1
Homo sapiens, Enrichr library BioPlex 2017

Set type: proteins that physically interact with the named protein or belong to its complex
Resource: http://bioplex.hms.harvard.edu/

Genes (23):
- B9D2 (B9 domain containing 2)
- CC2D2A (coiled-coil and C2 domain containing 2A)
- GML (glycosylphosphatidylinositol anchored molecule like)
- GNB2 (G protein subunit beta 2)
- IDS (iduronate 2-sulfatase)
- KNG1 (kininogen 1)
- MICA (MHC class I polypeptide-related sequence A)
- MKS1 (MKS transition zone complex subunit 1)
- NAAA (N-acylethanolamine acid amidase)
- NPTX1 (neuronal pentraxin 1)
- PPOX (protoporphyrinogen oxidase)
- PSG1 (pregnancy specific beta-1-glycoprotein 1)
- PSG8 (pregnancy specific beta-1-glycoprotein 8)
- SCGB2A2 (secretoglobin family 2A member 2)
- SIAE (sialic acid acetylesterase)
- SMOC1 (SPARC related modular calcium binding 1)
- SUSD4 (sushi domain containing 4)
- TAFA4 (TAFA chemokine like family member 4)
- TCTN2 (tectonic family member 2)
- TMEM231 (transmembrane protein 231)
- TMEM25 (transmembrane protein 25)
- TUBB1 (tubulin beta 1 class VI)
- TUBB8 (tubulin beta 8 class VIII)
